Organism: Homo sapiens
Source: DISEASES (Jensen lab), knowledge channel; confidence from 1 to 5

Genes annotated directly (2):
- SAA1 (serum amyloid A1): confidence 4, AmyCo
- SAA2 (serum amyloid A2): confidence 4, AmyCo

Genes annotated directly: confidence 5, MedlinePlus | confidence 4, UniProtKB-KW (23):
NPHP1, NPHP4, WDR19, CEP164, SLC3A1, GLIS2, KCNJ1, TMEM67, CLCNKB, BSND, CLCNKA, TTC21B, SLC12A1, INVS, AQP2, SLC7A9, NPHP3, ZNF423, AVP, ANKS6, AVPR2, CEP83, NEK8

Genes annotated directly: confidence 4, UniProtKB-KW (22):
- C1GALT1C1 (C1GALT1 specific chaperone 1)
- C3 (complement C3)
- CD46 (CD46 molecule)
- CEP290 (centrosomal protein 290)
- CFB (complement factor B)
- CFH (complement factor H)
- CFHR1 (complement factor H related 1)
- CFHR3 (complement factor H related 3)
- CFHR5 (complement factor H related 5)
- CFI (complement factor I)
- DCDC2 (doublecortin domain containing 2)
- DGKE (diacylglycerol kinase epsilon)
- IFT54 (intraflagellar transport 54)
- IQCB1 (IQ motif containing B1)
- MAGED2 (MAGE family member D2)
- MAPKBP1 (mitogen-activated protein kinase binding protein 1)
- SDCCAG8 (SHH signaling and ciliogenesis regulator SDCCAG8)
- SLC41A1 (solute carrier family 41 member 1)
- THBD (thrombomodulin)
- UMOD (uromodulin)
- WFS1 (wolframin ER transmembrane glycoprotein)
- XPNPEP3 (X-prolyl aminopeptidase 3)

Genes annotated directly: confidence 5, MedlinePlus (34):
AMER1 CASR CLCN5 CLDN14 CTNNB1 CYP27B1 DGCR8 DROSHA FGF23 H19 HLA-DPB1 IGF2 IL1RN KL LAMB2 NPHS1 NPHS2 OCRL ORAI1 PIGA PIGT PKD1 PKD2 PKHD1 PLCE1
POU6F2 REST SCNN1B SCNN1G SLC12A3 SLC26A1 SPP1 TP53 WT1

Further genes annotated to more specific terms (51):
- GREB1L (GREB1 like retinoic acid receptor coactivator)
- PEX3 (peroxisomal biogenesis factor 3)
- HNF1B (HNF1 homeobox B)
- PEX6 (peroxisomal biogenesis factor 6)
- PEX19 (peroxisomal biogenesis factor 19)
- SIX5 (SIX homeobox 5)
- LRP2 (LDL receptor related protein 2)
- AMMECR1 (AMMECR nuclear protein 1)
- PAX6 (paired box 6)
- GRHPR (glyoxylate and hydroxypyruvate reductase)
- KCNE5 (potassium voltage-gated channel subfamily E regulatory subunit 5)
- COL4A5 (collagen type IV alpha 5 chain)
- EYA1 (EYA transcriptional coactivator and phosphatase 1)
- BMP4 (bone morphogenetic protein 4)
- COL4A4 (collagen type IV alpha 4 chain)
- BDNF (brain derived neurotrophic factor)
- COL4A3 (collagen type IV alpha 3 chain)
- CISD2 (CDGSH iron sulfur domain 2)
- GRIP1 (glutamate receptor interacting protein 1)
- MYH9 (myosin heavy chain 9)
- PEX16 (peroxisomal biogenesis factor 16)
- PEX12 (peroxisomal biogenesis factor 12)
- PEX11B (peroxisomal biogenesis factor 11 beta)
- FREM1 (FRAS1 related extracellular matrix 1)
- FREM2 (FRAS1 related extracellular matrix 2)
- PAX2 (paired box 2)
- SIX2 (SIX homeobox 2)
- SALL1 (spalt like transcription factor 1)
- SMARCA4 (SWI/SNF related BAF chromatin remodeling complex subunit ATPase 4)
- SCARB2 (scavenger receptor class B member 2)
- PEX26 (peroxisomal biogenesis factor 26)
- SMARCB1 (SWI/SNF related BAF chromatin remodeling complex subunit B1)
- PEX1 (peroxisomal biogenesis factor 1)
- PEX13 (peroxisomal biogenesis factor 13)
- BCS1L (BCS1 ubiquinol-cytochrome c reductase complex chaperone)
- ACSL4 (acyl-CoA synthetase long chain family member 4)
- FRAS1 (Fraser extracellular matrix complex subunit 1)
- TBX18 (T-box transcription factor 18)
- HOGA1 (4-hydroxy-2-oxoglutarate aldolase 1)
- PIK3R1 (phosphoinositide-3-kinase regulatory subunit 1)
- PEX5 (peroxisomal biogenesis factor 5)
- PEX10 (peroxisomal biogenesis factor 10)
- SLC6A19 (solute carrier family 6 member 19)
- DSTYK (dual serine/threonine and tyrosine protein kinase)
- PEX2 (peroxisomal biogenesis factor 2)
- SOX17 (SRY-box transcription factor 17)
- SMARCAL1 (SNF2 related chromatin remodeling annealing helicase 1)
- PEX14 (peroxisomal biogenesis factor 14)
- SIX1 (SIX homeobox 1)
- WNT4 (Wnt family member 4)
- AGXT (alanine--glyoxylate aminotransferase)

Term: kidney disease
A urinary system disease that is located in the kidney.
Identifier: DOID:557
Synonyms: impaired renal function disease; kidney diseases; KIDNEY DISORDER; KIDNEY DYSFUNCTION; nephropathy; renal disease
Parent terms: is a urinary system disease
Child terms with annotated genes: congenital anomalies of the kidney and urinary tract (17); kidney failure (14); nephritis (7); granulomatosis with polyangiitis (1); nephrogenic diabetes insipidus (2); nephrocalcinosis (1); cystic kidney disease (25); renal tubular transport disease (16); proteinuria (9); nephrolithiasis (11); Kidney Neoplasms (16); Hyperoxaluria (3); Zellweger syndrome (13); diabetes insipidus (5)
